Set: E1-E2 ATPase reg
Species: Homo sapiens
Database: Enrichr library Pfam InterPro Domains
Set type: genes whose proteins contain a domain or belong to a family
Resource: ftp://ftp.ebi.ac.uk/pub/databases/interpro/

Genes (22):
ATP12A, ATP13A1, ATP13A2, ATP13A3, ATP13A4, ATP13A5, ATP1A1, ATP1A2, ATP1A3, ATP1A4, ATP2A1, ATP2A2, ATP2A3, ATP2B1, ATP2B2, ATP2B3, ATP2C1, ATP4A, ATP7B, ATP8A1, IPR008250, TMEM94
